# posterior polymorphous corneal dystrophy 2

Organism: Danio rerio
Source: Alliance of Genome Resources disease annotations
Evidence codes: IEA electronic annotation

A posterior polymorphous corneal dystrophy that has material basis in heterozygous mutation in the COL8A2 gene on chromosome 1p34.3.

Associated genes (1):
- col8a2 (collagen, type VIII, alpha 2): implicated via orthology, IEA based on COL8A2 (Hsa)

Identifier: DOID:0110856
Synonyms: PPCD2
Parent terms: is a autosomal dominant disease; is a posterior polymorphous corneal dystrophy
